Organism: Danio rerio
Source: FishEnrichr library Phenotype GeneRIF
Set type: genes linked to the term through PubMed papers that mention both

Genes (9):
- ccdc80 (coiled-coil domain containing 80)
- hapln1a (hyaluronan and proteoglycan link protein 1a)
- akap12b (A-kinase anchoring protein 12b)
- 192346
- prdm1a (PR domain containing 1a, with ZNF domain)
- sox6 (SRY-box transcription factor 6)
- lbx2 (ladybird homeobox 2)
- scube3 (signal peptide, CUB domain, EGF-like 3)
- dyrk2 (dual specificity tyrosine phosphorylation regulated kinase 2)

Gene set: adaxial cell
